Organism: Caenorhabditis elegans
Source: WormEnrichr library GO Molecular Function 2018
Set type: genes annotated to a Gene Ontology molecular function

Genes (12):
gst-1, gst-4, gsto-1, Y53G8B.1, gstk-2, gstk-1, gst-43, gst-36, gst-10, gst-42, eef-1G, gst-20

Set: glutathione transferase activity (GO:0004364)
